Organism: Danio rerio
Source: Gene Ontology annotations
Aspect: molecular function
Evidence codes: IEA electronic annotation

Genes annotated directly (1):
- chst3a: enables, IEA

Further genes annotated to more specific terms (20):
chst1, chst11, chst14, chst7, hs2st1b, hs3st1, hs3st1l1, hs3st4, hs6st1a, hs6st1b, hs6st2, hs6st3a, hs6st3b, ndst1a, ndst1b, ndst2a, ndst2b, ndst3, si:ch211-216b21.2, si:dkey-121b10.7

GO term: proteoglycan sulfotransferase activity
Catalysis of the reaction: 3'-phosphoadenosine 5'-phosphosulfate + proteoglycan = adenosine 3',5'-bisphosphate + proteoglycan sulfate. A proteoglycan is a glycoprotein whose carbohydrate units are glycosaminoglycans.
Identifier: GO:0050698
Synonyms: proteoglycan sulphotransferase activity
Parent terms: is a sulfotransferase activity
Child terms with annotated genes: chondroitin sulfotransferase activity (3); heparan sulfate sulfotransferase activity (16); keratan sulfotransferase activity (2); dermatan sulfotransferase activity (1)
